# cmp13

Organism: Homo sapiens
Source: Probes & Drugs

Targets (7):
- ADRA1A (adrenoceptor alpha 1A): biochemical pActivity 7.85
- ADRA1B (adrenoceptor alpha 1B): biochemical pActivity 7.85
- ADRA1D (adrenoceptor alpha 1D): biochemical pActivity 7.85
- CRBN (cereblon): biochemical pActivity 7.26
- DDB1 (damage specific DNA binding protein 1): biochemical pActivity 7.26
- DRD2 (dopamine receptor D2): biochemical pActivity 7.8
- IKZF3 (IKAROS family zinc finger 3): cellular pActivity 10.0
